# roof cell

Organism: Drosophila melanogaster
Source: Alliance of Genome Resources curated wild-type expression

A dorsal appendage forming follicle cell that forms the roof of the cellular tube encircling the developing dorsal appendages. These cells are initially located in two bilaterally symmetric domains in the dorso-anterior of the oocyte associated follicular epithelium, located immediately posterior and lateral of the floor cells. The roof cells that are adjacent to the floor cells lead the anterior migration of the whole population of roof cells and are responsible for tube elongation during dorsal appendage development.

Genes expressed here (9):
- br (broad): (oogenesis stage S10, RNA in situ) PMID:23448685; (oogenesis stage S10B, immunohistochemistry) PMID:18077592; 15 more
- Cad86C (Cadherin 86C): (oogenesis stage S12, RNA in situ) PMID:18817893; (oogenesis stage S11, RNA in situ) PMID:18817893; 1 more
- Cp19 (Chorion protein 19): (oogenesis stage S10B, RNA in situ) PMID:24109603; (oogenesis stage S11, RNA in situ) PMID:24109603; 2 more
- Cp36 (Chorion protein 36): (oogenesis stage S10B, RNA in situ) PMID:24109603; (oogenesis stage S11, RNA in situ) PMID:24109603; 1 more
- Cp38 (Chorion protein 38): (oogenesis stage S10B, RNA in situ) PMID:24109603; (adult stage, RNA in situ) PMID:24109603; 1 more
- Cp7Fb (Chorion protein b at 7F): (oogenesis stage S10B, RNA in situ) PMID:24109603; (adult stage, RNA in situ) PMID:24109603
- Cp7Fc (Chorion protein c at 7F): (adult stage, RNA in situ) PMID:24109603; (oogenesis stage S11, RNA in situ) PMID:24109603; 1 more
- kug (kugelei): (oogenesis stage S10A, RNA in situ) PMID:18817893
- shg (shotgun): (oogenesis stage S12, RNA in situ) PMID:18817893; (oogenesis stage S11, RNA in situ) PMID:18817893; 1 more

Identifier: FBbt:00046038
Synonyms: roof-forming cell
Parent terms: is a dorsal appendage forming follicle cell
